# Zfp36

Organism: Mus musculus
Source: miEAA, NPInter mature

microRNAs (19):
- mmu-miR-182-5p
- mmu-miR-96-5p
- mmu-miR-423-3p
- mmu-miR-29c-3p
- mmu-miR-503-3p
- mmu-miR-298-5p
- mmu-miR-1931
- mmu-miR-29b-3p
- mmu-miR-673-3p
- mmu-miR-29a-3p
- mmu-miR-345-3p
- mmu-miR-705
- mmu-miR-27a-3p
- mmu-miR-135b-5p
- mmu-miR-762
- mmu-miR-135a-5p
- mmu-miR-27b-3p
- mmu-miR-879-3p
- mmu-miR-665-3p
